Organism: Homo sapiens
Source: Probes & Drugs

Targets (7):
- M1AAP: biochemical pActivity 4.52
- GLA (galactosidase alpha): biochemical pActivity 4.45
- IMPA1 (inositol monophosphatase 1): biochemical pActivity 4.72
- HPGD (15-hydroxyprostaglandin dehydrogenase): biochemical pActivity 5.1
- KDM4E (lysine demethylase 4E): biochemical pActivity 5.9
- ALDH1A1 (aldehyde dehydrogenase 1 family member A1): biochemical pActivity 5.5
- GAA (alpha glucosidase): biochemical pActivity 4.45

Compound: PD232939
